# bZIP42 binding targets

Organism: Arabidopsis thaliana
Source: Plant Cistrome DAP-seq (O'Malley et al. 2016)
Assay: DAP-seq on PCR-amplified, unmethylated leaf genomic DNA
Peaks: 252
Target rule: peak summit from 1,000 bp upstream to 200 bp downstream of the gene start

Genes with a peak near their start (124):
AT1G03260, AT1G03270, AT1G07030, AT1G26665, AT1G34420, AT1G44000, AT1G52325, AT1G53025, AT1G73875, AT1G78260, AT1G78910, AT1G78995, AT2G01023, AT2G08986, AT2G20250, AT2G21960, AT2G27330, AT2G27340, AT2G28990, AT2G29628, AT2G38070, AT2G39865, AT2G39870, AT2G39950, AT2G40600,
AT2G41710, AT2G42750, AT2G43480, AT2G43880, AT2G46630, AT3G01570, AT3G01572, AT3G01850, AT3G01860, AT3G14160, AT3G15548, AT3G15550, AT3G20340, AT3G24180, AT3G29720, AT3G31910, AT3G41761, AT3G57970, AT3G61260, AT4G13010, AT4G14720, AT4G17240, AT4G17245, AT4G21926, AT4G25930,
AT4G31510, AT4G34840, AT4G36600, AT4G37895, AT5G02580, AT5G05250, AT5G06220, AT5G07090, AT5G10340, AT5G16375, AT5G17750, AT5G23700, AT5G23890, AT5G39350, AT5G40945, AT5G41050, AT5G41060, AT5G42680, AT5G43550, AT5G47180, AT5G47190, AT5G51110, AT5G52950, AT5G52960, AT5G61190,
ATAF1, ATLP-1, BGLU44, BRU6, CEJ1, CID6, COR27, CPI1, CPK15, CRF3, DUF6, ENODL17, FBS1, FH6, FUT4, GAPCP-1, GLYI4, HAOX2, HEME2, HGO, HPR, LPR1, MRL1, MYB105, NF-YC9,
ORP1C, OTLD1, PABN1, PEX12, PRR3, PRR5, PSAE-2, PSI-P, PUM18, PYRB, RAB1A, RIBA2, RPL27, RVE1, SDG14, SKIP6, SQE6, SRF2, THIC, TOC1, TOC132, TRFL3, TROL, U3D

Family: bZIP
Product: basic leucine-zipper 42
GEO sample: GSM1925798
